Organism: Homo sapiens
Source: ChEA3 tissue library, osteoblast
Content: genes co-expressed with the factor in samples of this tissue

Co-expressed genes (299):
CCN6 DUXAP8 TNFSF18 ENPP5 COL10A1 AL589743.1 SPP1 HLA-DPA1 DUXAP9 NBEAP3 RBM22P3 CD74 IBSP C3orf80 SLC49A3 ILDR2 KCNS1 BACE2 DNM1P33 FAM231D DCDC2 APOL1 HLA-DRB1 SH3TC1 FAM157A
SLC22A15 GSAP ANKRD30BP1 ANKRD20A5P AOPEP IRX3 EGR2 RP11-34P13.16 GLB1L2 NF1P4 CPNE7 CH507-42P11.8 HLA-DRB5 LCNL1 MTRNR2L2 HOXC9 CYP4F35P RP11-34P13.15 RP11-757O6.6 FRMD7 RHOT1P1 PLA2G5 HLA-DRA INA MCOLN3
AC016582.2 CTLA4 HHIPL1 EGFLAM MXRA5Y RP11-496I2.5 MYO1D VDR IL16 FAP LA16C-60H5.7 ZFYVE28 IQCJ FLVCR2 FERD3L HLA-DRB7 HCG4 PTTG1IP VAC14 TMEM255B ITPR3 MAN1B1 HRK SYT12 ANKRD30B
NDST2 MTRNR2L4 MED15P6 MYL5 GAS7 CTD-2287O16.1 MROH1 TIMM8AP1 ACCS RPL36AP6 HLA-DRB8 TRPV2 FRMD5 PPFIA1 RPS23P8 ZSCAN18 RP11-206L10.2 CLBA1 KLHL3 KCNK15 CCDC158 GAS6 RP11-536C10.19 SNX18P26 RP1-200G19.1
FTCDNL1 UPP1 KCP AC255093.2 RP11-927P21.4 TRIM54 CTAGE4 SEMA3C LLNLF-173C4.1 MED15P7 SMYD3 ZNF117 AC008810.1 AL135745.1 SPRR2D ZNF600 PABPC1L KAAG1 TBC1D2 PPIP5K1 GLB1L3 GBA1 IL34 NF1P6 OSBPL3
GLB1L RP11-309L24.4 TMEM63B AMZ1 GOLM1 CXADRP2 EEIG1 SCAND2P MT-ND6 RP11-536C10.10 TTC21A AC114755.4 UNC5B VCAM1 KLKB1 P2RX6 MED15P1 USP32P3 EPG5 GLRB MAST2 CIMAP3 CCDC154 AQP1 CTSK
FRG1GP GGCX SPAG17 SLC2A11 SLC14A1 ICAM2 MFSD1 SPTBN5 EME2 ADAMTS16 HOXC8 F2RL1 ARHGAP27 KCTD7 OOEP ATP6V0A1 GJB2 FST SPATA20 LFNG ZNF432 RP13-104F24.3 FUCA1 GTF2IP20 RP11-803A13.1
ACAD8 RP11-96J15.2 SPATA9 ALOX12 ARMC9 C1GALT1 GBA1LP RASA1 NAGLU ZBTB7C ERV3-1 SKAP2 ARSG HEPH FBXL2 TMEM234 DNASE2 SLC22A23 ANKRD20A8P ROS1 NECTIN4 LRRC37A13P SLC20A1 NINJ2 RFPL4AP3
HEXB SIL1 HOXC4 NBR2 LAT AC009060.2 CCDC191 SPTBN4 RP13-104F24.1 FLCN PTPDC1 CRMP1 TMEM144 CRYM RP11-321E2.13 BHLHE40 PRCD KLC1 RP11-1212A22.4 CFAP99 CPED1 SH3BGR DDO HOXC5 TNFSF4
NPIPA1 SLC25A37 NTNG2 ZNF23 KRTAP5-9 EXTL1 PLEKHH2 SUMO2P1 DEPTOR SMG1P7 SLC31A2 ISLR2 SIRT7 ITGB5 CH17-5A7.1 SEC61A2 FADS3 TMEM150A LUM CTSZ RP11-411B10.5 RPL21P6 NLRP1 ZNF841 AP5Z1
DYNLT4 CTD-2350C19.5 AL355480.4 PIP CUBN TRIM66 CHAD RENBP ARVCF DCBLD2 MZF1 COL15A1 NEK11 IQSEC2 HLA-DMA NT5CP2 HCN3 TTC4P1 MAPK8IP3 PDCD6IP HLA-DRB3 RP11-366M4.15 CD80 AC104076.2 ALS2CL
CELSR1 GRAMD4P6 ENOSF1 BCO2 ACAD10 SYNE4 TMEM44 TNFRSF19 ARHGEF5 SGIP1 CYCSP27 RBPJP5 RP5-1168A5.1 RP11-92C4.4 PCNX4 NFASC LINC01347 AC024560.3 XAF1 CHPF SH3BP5 ESR1 CTNS HSPA12A

Transcription factor: ZNF365 (zinc finger protein 365)
